PMC6095079 F3
Homo sapiens, Enrichr library PFOCR Pathways 2023

Study: PMC6095079
Set type: genes read from a pathway figure of a published paper
Resource: https://pfocr.wikipathways.org/

Genes (19):
- BCL2L1 (BCL2 like 1)
- KLRC2 (killer cell lectin like receptor C2)
- ALAS2 (5'-aminolevulinate synthase 2)
- TGFBR3 (transforming growth factor beta receptor 3)
- KIR2DL3 (killer cell immunoglobulin like receptor, two Ig domains and long cytoplasmic tail 3)
- GZMB (granzyme B)
- KRT1 (keratin 1)
- PRF1 (perforin 1)
- MYBL1 (MYB proto-oncogene like 1)
- BCR (BCR activator of RhoGEF and GTPase)
- KIR2DL1 (killer cell immunoglobulin like receptor, two Ig domains and long cytoplasmic tail 1)
- ADGRG1 (adhesion G protein-coupled receptor G1)
- FCGR1A (Fc gamma receptor Ia)
- FCGR1
- KIR2DL4 (killer cell immunoglobulin like receptor, two Ig domains and long cytoplasmic tail 4)
- FCGR1BP (Fc gamma receptor Ib, pseudogene)
- IFNG (interferon gamma)
- GNLY (granulysin)
- TMOD1 (tropomodulin 1)
